GO term: chromosome localization
Species: Saccharomyces cerevisiae S288C
Database: Gene Ontology annotations
Description: Any process in which a chromosome is transported to, or maintained in, a specific location.
Identifier: GO:0050000
Synonyms: chromosome localisation; establishment and maintenance of chromosome localization; establishment and maintenance of chromosome position
Parent terms: is a organelle localization
Child terms with annotated genes: homologous chromosome orientation in meiotic metaphase I (1); telomere localization (23); chromosome movement towards spindle pole (1); metaphase chromosome alignment (55); chromosome localization to nuclear envelope involved in homologous chromosome segregation (5); chromosome attachment to the nuclear envelope (6); centromere clustering (7); microtubule plus-end directed mitotic chromosome migration (2)
Aspect: biological process
Evidence codes: IMP mutant phenotype

Genes annotated directly (1):
- FUN30 (DNA-dependent ATPase FUN30): involved in, IMP PMID:41630098

Further genes annotated to more specific terms (87):
- AME1 (Ame1p)
- ASK1 (Ask1p)
- BIR1 (survivin)
- BUB1 (protein kinase BUB1)
- CDC28 (cyclin-dependent serine/threonine-protein kinase CDC28)
- CDC48 (AAA family ATPase CDC48)
- CDC7 (serine/threonine protein kinase CDC7)
- CHL4 (Chl4p)
- CIN8 (kinesin motor protein CIN8)
- CSE4 (centromeric DNA-binding histone H3-like protein CSE4)
- CSM1 (Csm1p)
- CSM4 (Csm4p)
- CTF18 (Ctf18p)
- CTF19 (Ctf19p)
- CTF3 (Ctf3p)
- CTF8 (Ctf8p)
- DAD1 (Dad1p)
- DAD2 (Dad2p)
- DAD3 (Dad3p)
- DAD4 (Dad4p)
- DAM1 (Dam1p)
- DCC1 (Dcc1p)
- DSN1 (MIND complex subunit DSN1)
- DUO1 (Duo1p)
- ESC1 (Esc1p)
- HHT1 (histone H3)
- HHT2 (histone H3)
- HRR25 (serine/threonine protein kinase HRR25)
- HSK3 (Hsk3p)
- IML3 (Iml3p)
- IPL1 (aurora kinase)
- IRC15 (Irc15p)
- KIP1 (Kip1p)
- KIP3 (tubulin-dependent ATPase KIP3)
- KRE28 (Kre28p)
- LRS4 (Lrs4p)
- MAD1 (coiled-coil domain-containing protein MAD1)
- MAM1 (Mam1p)
- MCM16 (Mcm16p)
- MCM21 (Mcm21p)
- MCM22 (Mcm22p)
- MIF2 (Mif2p)
- MLP1 (Mlp1p)
- MLP2 (Mlp2p)
- MMS21 (SUMO ligase MMS21)
- MPS1 (serine/threonine/tyrosine protein kinase MPS1)
- MPS2 (Mps2p)
- MPS3 (Mps3p)
- MTW1 (MIND complex subunit MTW1)
- NBL1 (borealin)
- NDC80 (kinetochore-associated Ndc80 complex subunit NDC80)
- NDJ1 (Ndj1p)
- NFI1 (SUMO ligase NFI1)
- NKP1 (Nkp1p)
- NKP2 (Nkp2p)
- NNF1 (MIND complex subunit NNF1)
- NSL1 (MIND complex subunit NSL1)
- NUF2 (kinetochore-associated Ndc80 complex subunit NUF2)
- NUP100 (FG-nucleoporin NUP100)
- NUP116 (FG-nucleoporin NUP116)
- NUP120 (Nup120p)
- NUP133 (Nup133p)
- NUP145 (nucleocytoplasmic transporter NUP145)
- NUP170 (Nup170p)
- NUP49 (FG-nucleoporin NUP49)
- NUP60 (FG-nucleoporin NUP60)
- NUP84 (Nup84p)
- OKP1 (Okp1p)
- RTS1 (protein phosphatase 2A regulatory subunit RTS1)
- RTT107 (Rtt107p)
- SCP160 (Scp160p)
- SGO1 (Sgo1p)
- SHP1 (protein phosphatase regulator SHP1)
- SIR2 (NAD-dependent histone deacetylase SIR2)
- SIR3 (chromatin-silencing protein SIR3)
- SIR4 (chromatin-silencing protein SIR4)
- SIZ1 (SUMO ligase SIZ1)
- SLI15 (Sli15p)
- SLK19 (Slk19p)
- SMC6 (DNA repair protein SMC6)
- SPC105 (kinetochore-microtubule binding complex subunit SPC105)
- SPC19 (Spc19p)
- SPC24 (kinetochore-associated Ndc80 complex subunit SPC24)
- SPC25 (kinetochore-associated Ndc80 complex subunit SPC25)
- SPC34 (Spc34p)
- STU1 (Stu1p)
- STU2 (Stu2p)
